abnormal PNS synaptic transmission
Mus musculus, Mouse Genome Informatics, Mammalian Phenotype annotations of single-gene genotypes

defect in the communication from a neuron to a target across a synapse in the peripheral nervous system

Identifier: MP:0002913
Parent terms: is a abnormal synaptic transmission
Child terms with annotated genes: abnormal endplate potential (16); abnormal miniature endplate potential (25)

Genes whose perturbation gives this phenotype (11):
- Dnajc5 (DnaJ heat shock protein family (Hsp40) member C5): Dnajc5<tm1Sud>/Dnajc5<tm1Sud> PMID:15091340
- Cacna1a (calcium channel, voltage-dependent, P/Q type, alpha 1A subunit): Cacna1a<tm1Maag>/Cacna1a<tm1Maag> PMID:15003170
- Plaa (phospholipase A2, activating protein): Plaa<em1Pmi>/Plaa<em1Pmi> PMID:28413018
- Chat (choline O-acetyltransferase): Chat<tm1Fhg>/Chat<tm1Fhg> PMID:12533614
- Chrne (cholinergic receptor, nicotinic, epsilon polypeptide): Chrne<tm1Vwi>/Chrne<tm1Vwi> PMID:8917583; Chrne<tm2Vwi>/Chrne<tm2Vwi> PMID:22178625
- Gars1 (glycyl-tRNA synthetase 1): Gars1<Nmf249>/Gars1<+> PMID:16982418
- Uchl1 (ubiquitin carboxy-terminal hydrolase L1): Uchl1<tm1Dgen>/Uchl1<tm1Dgen> PMID:20080621
- Kcna1 (potassium voltage-gated channel, shaker-related subfamily, member 1): Kcna1<tm1Tem>/Kcna1<tm1Tem> PMID:9736643
- Mgat2 (mannoside acetylglucosaminyltransferase 2): Mgat2<tm1.1Jxm>/Mgat2<tm1.1Jxm> PMID:11805078
- Snap25 (synaptosomal-associated protein 25): Snap25<tm1Mcw>/Snap25<tm1Mcw> PMID:11753414
- Nrg1 (neuregulin 1): Nrg1<tm1Leth>/Nrg1<+> PMID:9110980

Further genes annotated to more specific terms (23):
Usp14, Mmp3, Chrna1, Cacna2d2, Prkcq, Utrn, Musk, Chrnb1, Smn1, Scn8a, Col13a1, Stxbp5l, Hspg2, Stac3, Slc18a3, Afg3l2, Rapsn, Lamb2, Eef1a2, Pex10, Nbea, Syt2, Chrng
